NAD transmembrane transport
Caenorhabditis elegans, Gene Ontology annotations

The process in which a nicotinamide adenine dinucleotide is transported across a membrane; transport may be of either the oxidized form, NAD, or the reduced form, NADH.

Identifier: GO:0035352
Synonyms: NAD membrane transport
Parent terms: is a NAD transport; is a purine-containing compound transmembrane transport; is a nucleotide transmembrane transport
Aspect: biological process
Evidence codes: IEA electronic annotation

Genes annotated directly (1):
- slc-25A51 (Solute carrier family 25 member 51): involved in, IEA
